Organism: Homo sapiens
Source: Enrichr library PFOCR Pathways 2023
Set type: genes read from a pathway figure of a published paper
Resource: https://pfocr.wikipathways.org/

Genes (23):
- LGR5 (leucine rich repeat containing G protein-coupled receptor 5)
- NEDD4L (NEDD4 like E3 ubiquitin protein ligase)
- LGR4 (leucine rich repeat containing G protein-coupled receptor 4)
- SIAH2 (siah E3 ubiquitin protein ligase 2)
- RNF43 (ring finger protein 43)
- FGF18 (fibroblast growth factor 18)
- LRP6 (LDL receptor related protein 6)
- RBX1 (ring-box 1)
- ZNRF3 (zinc and ring finger 3)
- RNF146 (ring finger protein 146)
- KLHL12 (kelch like family member 12)
- SMURF1 (SMAD specific E3 ubiquitin protein ligase 1)
- UBR5 (ubiquitin protein ligase E3 component n-recognin 5)
- MYC (MYC proto-oncogene, bHLH transcription factor)
- SKP1 (S-phase kinase associated protein 1)
- RNF6 (ring finger protein 6)
- APC (APC regulator of Wnt signaling pathway)
- CCND1 (cyclin D1)
- RBX1-PS
- SIAH1 (siah E3 ubiquitin protein ligase 1)
- MARCHF2 (membrane associated ring-CH-type finger 2)
- LRP5 (LDL receptor related protein 5)
- SMURF2 (SMAD specific E3 ubiquitin protein ligase 2)

Gene list: PMC6826584 F3
Study: PMC6826584
